Kinase: RPS6KB1 (ribosomal protein S6 kinase B1)
Organism: Homo sapiens
Source: KEA3, HIPPIE library
Content: binding partners from HIPPIE

Interacting proteins (94):
AAVS1, ACTA1, AKT1, APP, BCAR1, BTK, CD79A, CDC42, CLEC3B, COASY, CSNK2A1, DEPTOR, DPPA4, EEF2K, EIF3B, EIF3C, EIF3F, EIF3H, EIF4B, EIF4E, ELAVL1, EP300, ESR2, FBXO7, GLI1,
HNRNPL, HSP90AA1, HSP90AB1, HTT, IER5, IGF1R, INSR, IRS1, IRS2, KAT2B, KDM6A, LYN, MAD1L1, MAPK1, MAPK3, MAPK8, MAPK9, MAPKAP1, MAPT, MDM2, MITF, MLST8, MTOR, NCBP1, NEDD4,
NEK6, NFATC1, NR1I2, NRXN2, PAK1, PDK1, PDPK1, PHLPP1, PHLPP2, PIK3CA, PIN1, PIP4K2A, PLD2, POLDIP3, PPP1R9A, PPP1R9B, PPP2CA, PPP2CB, PPP2R2A, PPP2R2B, PPP5C, PRKCZ, RAC1, RBX1, RHEB,
RICTOR, RPS6, RPS6KB1, RPTOR, RXRG, SQSTM1, SRC, STAT1, STK11, SYK, TERT, TGFBR1, TGFBR2, TRAF4, TRIB2, TRIM25, UBL4A, URI1, XPO1
